Organism: Rattus norvegicus
Source: Rat Genome Database disease ontology annotations
Evidence codes: ISO sequence orthology

Genes annotated directly (1):
- Colgalt1 (collagen beta(1-O)galactosyltransferase 1): ISO from OMIM; ISO from ClinVar PMID:25741868

Disease: brain small vessel disease 3
A brain small vessel disease characterized by impaired basement membrane morphology resulting in increased fragility of cerebral blood vessels and an increased risk of intracranial bleeds of variable severity that has material basis in homozygous or compound heterozygous mutation in the COLGALT1 gene on chromosome 19p13.11.
Identifier: DOID:0112315
Synonyms: BSVD3; COLGALT1-RELATED CONDITION
Parent terms: is a autosomal recessive disease; is a brain small vessel disease
